metalloexopeptidase activity
Xenopus laevis, Gene Ontology annotations

Catalysis of the hydrolysis of a peptide bond not more than three residues from the N- or C-terminus of a polypeptide chain by a mechanism in which water acts as a nucleophile, one or two metal ions hold the water molecule in place, and charged amino acid side chains are ligands for the metal ions.

Identifier: GO:0008235
Parent terms: is a metallopeptidase activity; is a exopeptidase activity
Child terms with annotated genes: metallocarboxypeptidase activity (29); metalloaminopeptidase activity (17); metallodipeptidase activity (4)
Aspect: molecular function
Evidence codes: IEA electronic annotation; ISS sequence or structural similarity

Genes annotated directly (4):
- dpp3.S (dipeptidyl-peptidase 3 S homeolog): enables, IEA
- nudt16.L (nudix hydrolase 16 L homeolog): enables, ISS
- dpp3.L (dipeptidyl-peptidase 3 L homeolog): enables, IEA
- ermp1.L (endoplasmic reticulum metallopeptidase 1 L homeolog): enables, IEA

Further genes annotated to more specific terms (50):
cpb1.S, cpz.S, rnpep.L, cpn1.S, agbl5.L, metap2.S, naalad2.L, cpb2.S, xpnpep1.L, lta4h.L, agbl1.L, cpo.L, cpe.L, cpo.3.L, agbl5.S, aopep.L, metap1d.L, metap1.L, cpxm2.S, agtpbp1.S, aebp1.L, rnpep.S, npepl1.S, agtpbp1.L, lap3.L,
cndp2.L, cpxm1.L, pepd.L, npepl1.L, cpo.2.L, metap2.L, cpe.S, pepd.S, xpnpep2.L, cpxm2.L, cndp1.L, metap1.S, cpa1.L, agbl1.S, cpb2.L, cpd.L, agbl2.L, cpa6.L, cpa1.S, cpm.L, cpm.S, cndp2.S, xpnpep3.L, cpq.L, cpa6.S
